Dryobates pubescens: curated Gene Ontology annotations
Source: UniProt-GOA
Evidence codes: ISS sequence or structural similarity

apical part of cell (cellular component, GO:0045177)
- N307_10449 (Alpha-1,4 glucan phosphorylase): located in, ISS (part of retinal ganglion cell)
- N307_04974 (Orexin receptor type 2): located in, ISS (part of proventriculus; part of mesentery of jejunum; part of ileal epithelium; part of caecum epithelium; part of nerve fiber)

axon (cellular component, GO:0030424)
- N307_07444 (Neuronal acetylcholine receptor subunit alpha-7): located in, ISS (part of midbrain; part of diencephalic nucleus; part of neuropil)
- N307_06526 (Neuronal acetylcholine receptor subunit alpha-7): located in, ISS (part of midbrain; part of diencephalic nucleus; part of neuropil)

brush border (cellular component, GO:0005903)
- N307_06061 (Vinculin): located in, ISS

cell body (cellular component, GO:0044297)
- N307_06296 (Actin, alpha cardiac muscle 1): located in, ISS (part of mesenchymal stem cell)
- N307_03431 (Actin, alpha skeletal muscle): located in, ISS (part of mesenchymal stem cell)
- N307_06139 (Actin, aortic smooth muscle): located in, ISS (part of mesenchymal stem cell)

cytoplasm (cellular component, GO:0005737)
- N307_06983 (High mobility group protein B2): located in, ISS
- N307_00377 (Eukaryotic translation initiation factor 4E): located in, ISS
- N307_07444: located in, ISS (part of midbrain; part of diencephalic nucleus; part of neuropil)
- N307_06526: located in, ISS (part of midbrain; part of diencephalic nucleus; part of neuropil)
- N307_05044 (Myoglobin): located in, ISS (part of pigmented layer of retina; part of outer plexiform layer of retina; part of retinal ganglion cell; part of camera-type eye photoreceptor cell)
- N307_12638 (Tyrosine 3-monooxygenase): located in, ISS (part of adrenal medulla)
- N307_06296: located in, ISS (part of mesenchymal stem cell)
- N307_04130 (Eukaryotic translation initiation factor 2 subunit 1): located in, ISS
- N307_00733 (Glucocorticoid receptor): located in, ISS
- N307_03431: located in, ISS (part of mesenchymal stem cell)
- N307_03868 (Histidine kinase/HSP90-like ATPase domain-containing protein): located in, ISS
- N307_06139: located in, ISS (part of mesenchymal stem cell)

cytoskeleton (cellular component, GO:0005856)
- N307_07714 (Actin, cytoplasmic 1): located in, ISS

dendrite (cellular component, GO:0030425)
- N307_07444: located in, ISS (part of midbrain; part of diencephalic nucleus; part of neuropil)
- N307_06526: located in, ISS (part of midbrain; part of diencephalic nucleus; part of neuropil)

dense body (cellular component, GO:0097433)
- N307_07714: located in, ISS

extracellular region (cellular component, GO:0005576)
- N307_06983: located in, ISS
- N307_09768 (Prolactin): located in, ISS
- N307_10277 (Ribosome receptor lysine/proline rich domain-containing protein): located in, ISS
- N307_05632 (Growth/differentiation factor 8): located in, ISS
- N307_04401 (Thyroglobulin type-1 domain-containing protein): located in, ISS
- N307_09121 (Hedgehog protein): located in, ISS

filopodium (cellular component, GO:0030175)
- N307_06296: located in, ISS (part of mesenchymal stem cell)
- N307_03431: located in, ISS (part of mesenchymal stem cell)
- N307_06139: located in, ISS (part of mesenchymal stem cell)
- N307_00365 (RRM domain-containing protein): located in, ISS

focal adhesion (cellular component, GO:0005925)
- N307_07714: located in, ISS
- N307_00983 (Paxillin): located in, ISS

growth cone (cellular component, GO:0030426)
- N307_00365: located in, ISS

inner dense plaque of desmosome (cellular component, GO:0090637)
- N307_06061: located in, ISS

lamellipodium (cellular component, GO:0030027)
- N307_06296: located in, ISS (part of mesenchymal stem cell)
- N307_03431: located in, ISS (part of mesenchymal stem cell)
- N307_06139: located in, ISS (part of mesenchymal stem cell)

membrane (cellular component, GO:0016020)
- N307_11693 (Retinoid isomerohydrolase): located in, ISS
- N307_14855 (Guanine nucleotide-binding protein G(T) subunit alpha-1): located in, ISS (part of pinealocyte; part of pineal body)

nucleus (cellular component, GO:0005634)
- N307_06983: located in, ISS
- N307_03228 (c-SKI SMAD4-binding domain-containing protein): located in, ISS
- N307_14758 (Prospero domain-containing protein): located in, ISS
- N307_08574 (Estrogen receptor): located in, ISS (part of left ovary; part of germinal epithelium of ovary; part of primordial ovarian follicle; part of granulosa cell layer; part of right ovary)
- N307_00733: located in, ISS
- N307_09282 (Nuclear respiratory factor 1 NLS/DNA-binding dimerisation domain-containing protein): located in, ISS
- N307_06693 (Actin-related protein 6): located in, ISS
- N307_03868: located in, ISS
- N307_00365: located in, ISS

outer dense plaque of desmosome (cellular component, GO:0090636)
- N307_06061: located in, ISS

perikaryon (cellular component, GO:0043204)
- N307_07444: located in, ISS (part of midbrain; part of diencephalic nucleus; part of neuropil)
- N307_06526: located in, ISS (part of midbrain; part of diencephalic nucleus; part of neuropil)

perinuclear region of cytoplasm (cellular component, GO:0048471)
- N307_10449: located in, ISS (part of inner nuclear layer of retina)
- N307_00377: located in, ISS
- N307_04974: located in, ISS (part of proventriculus; part of mesentery of jejunum; part of ileal epithelium; part of caecum epithelium; part of nerve fiber)
- N307_10277: located in, ISS

plasma membrane (cellular component, GO:0005886)
- N307_00398 (G-protein coupled receptors family 1 profile domain-containing protein): located in, ISS
- N307_07714: located in, ISS
- N307_00983: located in, ISS
- N307_06061: located in, ISS

secretory granule (cellular component, GO:0030141)
- N307_10277: located in, ISS

stress fiber (cellular component, GO:0001725)
- N307_00983: located in, ISS

terminal web (cellular component, GO:1990357)
- N307_06061: located in, ISS

transcription regulator complex (cellular component, GO:0005667)
- N307_15465 (Aryl hydrocarbon receptor repressor): part of, ISS
- N307_03228: part of, ISS

zonula adherens (cellular component, GO:0005915)
- N307_06061: located in, ISS

DNA geometric change (biological process, GO:0032392)
- N307_06983: involved in, ISS
- N307_02355 (HMG box domain-containing protein): involved in, ISS
- N307_08962 (High mobility group protein B3): involved in, ISS

activation of GTPase activity (biological process, GO:0090630)
- N307_07057 (Syndecan): involved in, ISS

anterior/posterior pattern specification (biological process, GO:0009952)
- N307_09121: involved in, ISS

calcium-mediated signaling (biological process, GO:0019722)
- N307_00398: involved in, ISS

chondroblast differentiation (biological process, GO:0060591)
- N307_09121: involved in, ISS

chondrocyte differentiation (biological process, GO:0002062)
- N307_09121: involved in, ISS

commissural neuron axon guidance (biological process, GO:0071679)
- N307_09121: involved in, ISS

courtship behavior (biological process, GO:0007619)
- N307_12638: involved in, ISS

embryonic limb morphogenesis (biological process, GO:0030326)
- N307_09121: involved in, ISS

embryonic pattern specification (biological process, GO:0009880)
- N307_09121: involved in, ISS

embryonic retina morphogenesis in camera-type eye (biological process, GO:0060059)
- N307_09121: involved in, ISS

endochondral bone morphogenesis (biological process, GO:0060350)
- N307_07754 (Bone morphogenetic protein receptor type-2): involved in, ISS

epithelial to mesenchymal transition involved in endocardial cushion formation (biological process, GO:0003198)
- N307_10277: involved in, ISS

fibroblast growth factor production (biological process, GO:0090269)
- N307_09121: involved in, ISS

floor plate formation (biological process, GO:0021508)
- N307_09121: involved in, ISS

grooming behavior (biological process, GO:0007625)
- N307_12638: involved in, ISS

growth plate cartilage chondrocyte growth (biological process, GO:0003430)
- N307_09121: involved in, ISS

homeostasis of number of retina cells (biological process, GO:0048877)
- N307_09121: involved in, ISS

inflammatory response to antigenic stimulus (biological process, GO:0002437)
- N307_06983: involved in, ISS

mRNA stabilization (biological process, GO:0048255)
- N307_11527 (Glucagon / GIP / secretin / VIP family domain-containing protein): involved in, ISS

mesenchyme migration (biological process, GO:0090131)
- N307_06296: involved in, ISS
- N307_03431: involved in, ISS
- N307_06139: involved in, ISS

muscle cell proliferation (biological process, GO:0033002)
- N307_05632: involved in, ISS

negative regulation of BMP signaling pathway (biological process, GO:0030514)
- N307_09121: involved in, ISS

negative regulation of DNA-templated transcription (biological process, GO:0045892)
- N307_15465: involved in, ISS
- N307_03228: involved in, ISS

negative regulation of appetite (biological process, GO:0032099)
- N307_06998 (Glucagon / GIP / secretin / VIP family domain-containing protein): involved in, ISS

negative regulation of myoblast proliferation (biological process, GO:2000818)
- N307_05632: involved in, ISS

negative regulation of satellite cell differentiation (biological process, GO:1902725)
- N307_05632: involved in, ISS
- N307_08555 (Glypican-1): involved in, ISS
- N307_07057: involved in, ISS

negative regulation of skeletal muscle satellite cell proliferation (biological process, GO:1902723)
- N307_05632: involved in, ISS
- N307_08555: involved in, ISS
- N307_07057: involved in, ISS

negative regulation of translation (biological process, GO:0017148)
- N307_00365: involved in, ISS

optic cup formation involved in camera-type eye development (biological process, GO:0003408)
- N307_09121: involved in, ISS

optic nerve morphogenesis (biological process, GO:0021631)
- N307_09121: involved in, ISS

positive regulation of alkaline phosphatase activity (biological process, GO:0010694)
- N307_09121: involved in, ISS

positive regulation of cartilage development (biological process, GO:0061036)
- N307_07754: involved in, ISS

positive regulation of gene expression (biological process, GO:0010628)
- N307_06296: involved in, ISS (has input UniProtKB:E1C3A6)
- N307_08574: involved in, ISS
- N307_03431: involved in, ISS (has input UniProtKB:E1C3A6)
- N307_06139: involved in, ISS (has input UniProtKB:E1C3A6)
- N307_09121: involved in, ISS

positive regulation of neural retina development (biological process, GO:0061075)
- N307_09121: involved in, ISS

positive regulation of neuron projection development (biological process, GO:0010976)
- N307_00365: involved in, ISS

positive regulation of osteoblast differentiation (biological process, GO:0045669)
- N307_09121: involved in, ISS

positive regulation of protein localization to plasma membrane (biological process, GO:1903078)
- N307_07057: involved in, ISS

positive regulation of protein tyrosine kinase activity (biological process, GO:0061098)
- N307_07057: involved in, ISS

positive regulation of skeletal muscle satellite cell differentiation (biological process, GO:1902726)
- N307_08555: involved in, ISS

positive regulation of skeletal muscle satellite cell proliferation (biological process, GO:1902724)
- N307_08555: involved in, ISS

prolactin secretion (biological process, GO:0070459)
- N307_11527: involved in, ISS

protein sumoylation (biological process, GO:0016925)
- N307_07756 (Small ubiquitin-related modifier): involved in, ISS

proteoglycan biosynthetic process (biological process, GO:0030166)
- N307_07754: involved in, ISS

regulation of apoptosis involved in tissue homeostasis (biological process, GO:0060785)
- N307_09121: involved in, ISS

regulation of dendrite extension (biological process, GO:1903859)
- N307_06355 (Tyrosine-protein kinase receptor): involved in, ISS

regulation of gene expression (biological process, GO:0010468)
- N307_09121: involved in, ISS

regulation of neural precursor cell proliferation (biological process, GO:2000177)
- N307_09121: involved in, ISS

regulation of protein localization to plasma membrane (biological process, GO:1903076)
- N307_07057: involved in, ISS

response to antibiotic (biological process, GO:0046677)
- N307_03868: involved in, ISS

response to cold (biological process, GO:0009409)
- N307_08532 (60 kDa heat shock protein, mitochondrial): involved in, ISS
- N307_12750 (Heat shock 70 kDa protein): involved in, ISS
- N307_03868: involved in, ISS

response to growth hormone (biological process, GO:0060416)
- N307_12638: involved in, ISS (occurs in brain)
- N307_09479 (Choline O-acetyltransferase): involved in, ISS (occurs in cholinergic neuron; occurs in spinal cord)

response to heat (biological process, GO:0009408)
- N307_12750: involved in, ISS
- N307_00733: involved in, ISS
- N307_03868: involved in, ISS

response to light stimulus (biological process, GO:0009416)
- N307_14855: involved in, ISS (part of pinealocyte; part of pineal body)

response to lipopolysaccharide (biological process, GO:0032496)
- N307_06983: involved in, ISS

response to retinoic acid (biological process, GO:0032526)
- N307_09121: involved in, ISS

retina homeostasis (biological process, GO:0001895)
- N307_09121: involved in, ISS

retinal pigment epithelium development (biological process, GO:0003406)
- N307_09121: involved in, ISS

self proteolysis (biological process, GO:0097264)
- N307_09121: involved in, ISS

skeletal muscle satellite cell migration (biological process, GO:1902766)
- N307_00100 (Rho-related GTP-binding protein RhoC): involved in, ISS
- N307_07057: involved in, ISS

social behavior (biological process, GO:0035176)
- N307_12638: involved in, ISS

spinal cord dorsal/ventral patterning (biological process, GO:0021513)
- N307_09121: involved in, ISS

tissue development (biological process, GO:0009888)
- N307_09121: involved in, ISS

vocalization behavior (biological process, GO:0071625)
- N307_12638: involved in, ISS

wound healing, spreading of cells (biological process, GO:0044319)
- N307_00100: involved in, ISS
- N307_07057: involved in, ISS

DNA binding, bending (molecular function, GO:0008301)
- N307_06983: enables, ISS
- N307_02355: enables, ISS
- N307_08962: enables, ISS

DNA-binding transcription factor binding (molecular function, GO:0140297)
- N307_00377: enables, ISS
- N307_03228: enables, ISS

G protein-coupled receptor activity (molecular function, GO:0004930)
- N307_00398: enables, ISS

RNA polymerase II cis-regulatory region sequence-specific DNA binding (molecular function, GO:0000978)
- N307_09282: enables, ISS

all-trans-retinyl-ester hydrolase, 11-cis retinol forming activity (molecular function, GO:0052885)
- N307_11693: enables, ISS

aralkylamine N-acetyltransferase activity (molecular function, GO:0004059)
- N307_13125 (Serotonin N-acetyltransferase): enables, ISS (occurs in pineal body)

bubble DNA binding (molecular function, GO:0000405)
- N307_02355: enables, ISS

calcium ion binding (molecular function, GO:0005509)
- N307_03494 (Troponin C, slow skeletal and cardiac muscles): enables, ISS

carbon monoxide binding (molecular function, GO:0070025)
- N307_05044: enables, ISS

cardiolipin binding (molecular function, GO:1901612)
- N307_11693: enables, ISS

choline O-acetyltransferase activity (molecular function, GO:0004102)
- N307_09479: enables, ISS

core promoter sequence-specific DNA binding (molecular function, GO:0001046)
- N307_15465: enables, ISS

enzyme binding (molecular function, GO:0019899)
- N307_00377: enables, ISS

eukaryotic initiation factor 4G binding (molecular function, GO:0031370)
- N307_00377: enables, ISS

four-way junction DNA binding (molecular function, GO:0000400)
- N307_06983: enables, ISS
- N307_02355: enables, ISS
- N307_08962: enables, ISS

mRNA binding (molecular function, GO:0003729)
- N307_00365: enables, ISS

nuclear estrogen receptor activity (molecular function, GO:0030284)
- N307_08574: enables, ISS

oxygen binding (molecular function, GO:0019825)
- N307_05044: enables, ISS

peptide hormone binding (molecular function, GO:0017046)
- N307_00398: enables, ISS

phosphatidylcholine binding (molecular function, GO:0031210)
- N307_11693: enables, ISS

phosphatidylinositol-4,5-bisphosphate phospholipase C activity (molecular function, GO:0004435)
- N307_05868 (Phosphoinositide phospholipase C): enables, ISS

phosphatidylserine binding (molecular function, GO:0001786)
- N307_11693: enables, ISS

protein domain specific binding (molecular function, GO:0019904)
- N307_03228: enables, ISS

protein heterodimerization activity (molecular function, GO:0046982)
- N307_15465: enables, ISS

protein homodimerization activity (molecular function, GO:0042803)
- N307_03228: enables, ISS
- N307_09282: enables, ISS

sequence-specific DNA binding (molecular function, GO:0043565)
- N307_03228: enables, ISS

supercoiled DNA binding (molecular function, GO:0097100)
- N307_02355: enables, ISS

transcription corepressor activity (molecular function, GO:0003714)
- N307_15512 (Histone deacetylase 3): enables, ISS

transmembrane signaling receptor activity (molecular function, GO:0004888)
- N307_00398: enables, ISS

tyrosine 3-monooxygenase activity (molecular function, GO:0004511)
- N307_12638: enables, ISS

vinculin binding (molecular function, GO:0017166)
- N307_00983: enables, ISS

voltage-gated monoatomic ion channel activity (molecular function, GO:0005244)
- N307_06355: enables, ISS
